# extrinsic component of plasma membrane

Organism: Canis lupus familiaris
Source: Gene Ontology annotations
Aspect: cellular component
Evidence codes: IEA electronic annotation

The component of a plasma membrane consisting of gene products and protein complexes that are loosely bound to one of its surfaces, but not integrated into the hydrophobic region.

Genes annotated directly (4):
- NOD2 (nucleotide binding oligomerization domain containing 2): is active in, IEA
- JAK2 (Janus kinase 2): is active in, IEA
- ARAP1 (ArfGAP with RhoGAP domain, ankyrin repeat and PH domain 1): located in, IEA
- MYD88 (MYD88 innate immune signal transduction adaptor): is active in, IEA

Further genes annotated to more specific terms (81):
GNA11, GNAQ, C1QC, CDHR5, MRPL17, CDH17, GNB4, GNAT1, APC, CDH20, GNB1, GNA12, JAK3, CDH16, GNAI2, GNG11, CDH22, GNAL, GNG14, FGF22, VWC2, CDH5, CDH7, CDH11, GNAO1,
GNGT2, CDH23, CDH1, GNB2, CTNNA1, GNG3, GNB3, GNG8, CTNNA2, CDH8, CDH24, GNAT3, CDH3, LOC102154778, CDH4, LOC489647, GNAZ, CDH18, FAT3, GNAI1, A0A8I3PWP4, CDH9, CDH15, PICALM, JAK1,
GNAT2, LOC119877015, GNAI3, CRKL, SNAP91, CDH6, GPR88, GNA14, CTNNB1, C1QA, GNG13, CDH13, GNA15, GNGT1, C1QB, APC2, CDH26, GNA13, GNG4, GNAS, GNG2, PLEKHA4, A0A8I3RYN2, CDH2, CDHR1,
CDH19, FAT4, DCHS2, CDH12, CDH10, A0A8I3QD34

Identifier: GO:0019897
Synonyms: extrinsic to plasma membrane; peripheral plasma membrane protein
Parent terms: is a extrinsic component of membrane; part of plasma membrane
Child terms with annotated genes: catenin complex (36); extrinsic component of cytoplasmic side of plasma membrane (39); extrinsic component of synaptic membrane (9)
